GO term: glyoxalase III activity
Species: Arabidopsis thaliana
Database: Gene Ontology annotations
Description: Catalysis of the reaction: methylglyoxal + H2O = D-lactate.
Identifier: GO:0019172
Synonyms: (R)-lactate hydro-lyase; D-lactate dehydratase
Parent terms: is a hydro-lyase activity
Aspect: molecular function
Evidence codes: IBA biological aspect of ancestor; IDA direct assay

Genes annotated directly (4):
- DJ1A (Class I glutamine amidotransferase-like superfamily protein): enables, IDA PMID:23651081; IBA
- DJ1C (Class I glutamine amidotransferase-like superfamily protein): enables, IBA
- DJ1D (Class I glutamine amidotransferase-like superfamily protein): enables, IDA PMID:23651081; IBA
- DJ1B (Class I glutamine amidotransferase-like superfamily protein): enables, IDA PMID:23651081; IBA
